Phenotype: resistance to potassium chloride and methyl methanesulfonate
Species: Schizosaccharomyces pombe
Database: PomBase single-locus phenotype annotations
Description: An increased chemical resistance phenotype observed in the vegetative growth phase of the life cycle in which cells grow in the presence of higher concentrations of potassium chloride and methyl methanesulfonate than normal.
Identifier: FYPO:0009081
Synonyms: resistance to potassium chloride and methyl methanesulfonate during vegetative growth; resistance to potassium chloride and methyl methanesulfonate in combination; resistance to potassium chloride and MMS; resistance to potassium chloride and MMS during vegetative growth; resistance to potassium chloride and MMS in combination; resistant to potassium chloride and methyl methanesulfonate
Parent terms: is a increased resistance to chemical during vegetative growth

Genes whose perturbation gives this phenotype (272):
- rps401: rps401delta (deletion, cell growth assay) PMID:37787768
- yox1: yox1delta (deletion, cell growth assay) PMID:37787768
- rpl35A02: rpl35A02delta (deletion, cell growth assay) PMID:37787768
- ies4: ies4delta (deletion, cell growth assay) PMID:37787768
- mug98: mug98delta (deletion, cell growth assay) PMID:37787768
- hht2: hht2delta (deletion, cell growth assay) PMID:37787768
- tht1: tht1delta (deletion, cell growth assay) PMID:37787768
- pvg3: pvg3delta (deletion, cell growth assay) PMID:37787768
- SPOM_SPBC106.03: SPBC106.03delta (deletion, cell growth assay) PMID:37787768
- rps001: rps001delta (deletion, cell growth assay) PMID:37787768
- mug109: mug109delta (deletion, cell growth assay) PMID:37787768
- cap1: cap1delta (deletion, cell growth assay) PMID:37787768
- mal3: mal3delta (deletion, cell growth assay) PMID:37787768
- syj1: syj1delta (deletion, cell growth assay) PMID:37787768
- mug151: mug151delta (deletion, cell growth assay) PMID:37787768
- med13: med13delta (deletion, cell growth assay) PMID:37787768
- rpl15: rpl15delta (deletion, cell growth assay) PMID:37787768
- med1: med1delta (deletion, cell growth assay) PMID:37787768
- rpl3702: rpl3702delta (deletion, cell growth assay) PMID:37787768
- rpl1601: rpl1601delta (deletion, cell growth assay) PMID:37787768
- nfs1: nfs1delta (deletion, cell growth assay) PMID:37787768
- tma20 (RNA-binding protein Tma20): tma20delta (deletion, cell growth assay) PMID:37787768
- SPOM_SPCC16C4.04: pex26delta (deletion, cell growth assay) PMID:37787768
- rbd2: rbd2delta (deletion, cell growth assay) PMID:37787768
- css1: css1delta (deletion, cell growth assay) PMID:37787768
- nep1: nep1delta (deletion, cell growth assay) PMID:37787768
- atp2: atp2delta (deletion, cell growth assay) PMID:37787768
- SPOM_SPBPB7E8.02: SPBPB7E8.02delta (deletion, cell growth assay) PMID:37787768
- npr2: npr2delta (deletion, cell growth assay) PMID:37787768
- ubi5: ubi5delta (deletion, cell growth assay) PMID:37787768
- myo52: myo52delta (deletion, cell growth assay) PMID:37787768
- rem1: rem1delta (deletion, cell growth assay) PMID:37787768
- rps2601: rps2601delta (deletion, cell growth assay) PMID:37787768
- duf89: duf89delta (deletion, cell growth assay) PMID:37787768
- SPOM_SPBC17A3.05C: SPBC17A3.05cdelta (deletion, cell growth assay) PMID:37787768
- rpl2401: rpl2401delta (deletion, cell growth assay) PMID:37787768
- cph1: cph1delta (deletion, cell growth assay) PMID:37787768
- abc2: abc2delta (deletion, cell growth assay) PMID:37787768
- rei1: rei1delta (deletion, cell growth assay) PMID:37787768
- arg5: arg5delta (deletion, cell growth assay) PMID:37787768
- tea1: tea1delta (deletion, cell growth assay) PMID:37787768
- SPOM_SPAC23H3.11C: max1delta (deletion, cell growth assay) PMID:37787768
- set5: set5delta (deletion, cell growth assay) PMID:37787768
- pom34: pom34delta (deletion, cell growth assay) PMID:37787768
- dsc3: dsc3delta (deletion, cell growth assay) PMID:37787768
- rpl3202: rpl3202delta (deletion, cell growth assay) PMID:37787768
- mfc1: mfc1delta (deletion, cell growth assay) PMID:37787768
- mug161: mug161delta (deletion, cell growth assay) PMID:37787768
- mdm31: mdm31delta (deletion, cell growth assay) PMID:37787768
- hob1: hob1delta (deletion, cell growth assay) PMID:37787768
- man1: man1delta (deletion, cell growth assay) PMID:37787768
- ptc2: ptc2delta (deletion, cell growth assay) PMID:37787768
- tcd1: tcd1delta (deletion, cell growth assay) PMID:37787768
- SPOM_SPBC56F2.05C: SPBC56F2.05cdelta (deletion, cell growth assay) PMID:37787768
- rod1: rod1delta (deletion, cell growth assay) PMID:37787768
- eif21: eif21delta (deletion, cell growth assay) PMID:37787768
- dsc1: dsc1delta (deletion, cell growth assay) PMID:37787768
- dsc2: dsc2delta (deletion, cell growth assay) PMID:37787768
- SPOM_SPCC553.12C: SPCC553.12cdelta (deletion, cell growth assay) PMID:37787768
- rpl302: rpl302delta (deletion, cell growth assay) PMID:37787768
- rps101: rps101delta (deletion, cell growth assay) PMID:37787768
- shk2: shk2delta (deletion, cell growth assay) PMID:37787768
- spn5: spn5delta (deletion, cell growth assay) PMID:37787768
- urg3: urg3delta (deletion, cell growth assay) PMID:37787768
- dcd1: dcd1delta (deletion, cell growth assay) PMID:37787768
- toc1: toc1delta (deletion, cell growth assay) PMID:37787768
- rpl2702 (60S ribosomal protein eL27): rpl2702delta (deletion, cell growth assay) PMID:37787768
- SPOM_SPBC14C8.15: SPBC14C8.15delta (deletion, cell growth assay) PMID:37787768
- cld1: SPAC6G10.03cdelta (deletion, cell growth assay) PMID:37787768
- rpl702: rpl702delta (deletion, cell growth assay) PMID:37787768
- cpc2: cpc2delta (deletion, cell growth assay) PMID:37787768
- ght3: ght3delta (deletion, cell growth assay) PMID:37787768
- mam1: mam1delta (deletion, cell growth assay) PMID:37787768
- pex1: pex1delta (deletion, cell growth assay) PMID:37787768
- rps1702: rps1702delta (deletion, cell growth assay) PMID:37787768
- mug150: mug150delta (deletion, cell growth assay) PMID:37787768
- hry1: hry1delta (deletion, cell growth assay) PMID:37787768
- rpp203: rpp203delta (deletion, cell growth assay) PMID:37787768
- mta1: mta1delta (deletion, cell growth assay) PMID:37787768
- ppk14: ppk14delta (deletion, cell growth assay) PMID:37787768
- cid16: cid16delta (deletion, cell growth assay) PMID:37787768
- rpl4302: rpl4302delta (deletion, cell growth assay) PMID:37787768
- SPOM_SPAC1B3.06C: SPAC1B3.06cdelta (deletion, cell growth assay) PMID:37787768
- vsl1: vsl1delta (deletion, cell growth assay) PMID:37787768
- tri1: tri1delta (deletion, cell growth assay) PMID:37787768
- pdc1: pdc1delta (deletion, cell growth assay) PMID:37787768
- cyt2: cyt2delta (deletion, cell growth assay) PMID:37787768
- mga2: mga2delta (deletion, cell growth assay) PMID:37787768
- sre2: sre2delta (deletion, cell growth assay) PMID:37787768
- rpl3601: rpl3601delta (deletion, cell growth assay) PMID:37787768
- rpl1502: rpl1502delta (deletion, cell growth assay) PMID:37787768
- fhl1: fhl1delta (deletion, cell growth assay) PMID:37787768
- ade2: ade2delta (deletion, cell growth assay) PMID:37787768
- rpl2102: rpl2102delta (deletion, cell growth assay) PMID:37787768
- reb1 (RNA polymerase I transcription termination factor/ RNA polymerase II transcription factor Reb1): reb1delta (deletion, cell growth assay) PMID:37787768
- rqt2: rqt2delta (deletion, cell growth assay) PMID:37787768
- klp3: klp3delta (deletion, cell growth assay) PMID:37787768
- erf2: erf2delta (deletion, cell growth assay) PMID:37787768
- asl1: asl1delta (deletion, cell growth assay) PMID:37787768
- sft1: sft1delta (deletion, cell growth assay) PMID:37787768
- new14: new14delta (deletion, cell growth assay) PMID:37787768
- rps3001 (40S ribosomal protein eS30): rps3001delta (deletion, cell growth assay) PMID:37787768
- spn1: spn1delta (deletion, cell growth assay) PMID:37787768
- sla1: sla1delta (deletion, cell growth assay) PMID:37787768
- tip1: tip1delta (deletion, cell growth assay) PMID:37787768
- hnt1: hnt1delta (deletion, cell growth assay) PMID:37787768
- tps2: tps2delta (deletion, cell growth assay) PMID:37787768
- gpp74: gpp74delta (deletion, cell growth assay) PMID:37787768
- cyc3: cyc3delta (deletion, cell growth assay) PMID:37787768
- rpl4301: rpl4301delta (deletion, cell growth assay) PMID:37787768
- mug162: mug162delta (deletion, cell growth assay) PMID:37787768
- SPOM_SPBC713.09: SPBC713.09delta (deletion, cell growth assay) PMID:37787768
- ccs1: ccs1delta (deletion, cell growth assay) PMID:37787768
- pan1: pan1delta (deletion, cell growth assay) PMID:37787768
- SPOM_SPBC3H7.05C: acn1delta (deletion, cell growth assay) PMID:37787768
- ssn6: ssn6delta (deletion, cell growth assay) PMID:37787768
- pas4: pas4delta (deletion, cell growth assay) PMID:37787768
- tea2: tea2delta (deletion, cell growth assay) PMID:37787768
- cdr1: cdr1delta (deletion, cell growth assay) PMID:37787768
- rpl2801: rpl2801delta (deletion, cell growth assay) PMID:37787768
- pdi2: pdi2delta (deletion, cell growth assay) PMID:37787768
- eaf1: eaf1delta (deletion, cell growth assay) PMID:37787768
- plc1: plc1delta (deletion, cell growth assay) PMID:37787768
- rnp24: rnp24delta (deletion, cell growth assay) PMID:37787768
- mug33: mug33delta (deletion, cell growth assay) PMID:37787768
- zip2: zip2delta (deletion, cell growth assay) PMID:37787768
- nrm1: nrm1delta (deletion, cell growth assay) PMID:37787768
- rpl3602 (60S ribosomal protein L36): rpl3602delta (deletion, cell growth assay) PMID:37787768
- snx41: snx41delta (deletion, cell growth assay) PMID:37787768
- mex67: mex67delta (deletion, cell growth assay) PMID:37787768
- SPOM_SPCC338.18 (uncharacterized protein): SPCC338.18delta (deletion, cell growth assay) PMID:37787768
- gdt1 (GDT1-like protein): gdt1delta (deletion, cell growth assay) PMID:37787768
- rps1501: rps1501delta (deletion, cell growth assay) PMID:37787768
- rmt3: rmt3delta (deletion, cell growth assay) PMID:37787768
- SPOM_SPAC212.02: SPAC212.02delta (deletion, cell growth assay) PMID:37787768
- alg3: alg3delta (deletion, cell growth assay) PMID:37787768
- sck2: sck2delta (deletion, cell growth assay) PMID:37787768
- hen1: hen1delta (deletion, cell growth assay) PMID:37787768
- eti1: eti1delta (deletion, cell growth assay) PMID:37787768
- iwr1: iwr1delta (deletion, cell growth assay) PMID:37787768
- thc1: thc1delta (deletion, cell growth assay) PMID:37787768
- rpl39: rpl39delta (deletion, cell growth assay) PMID:37787768
- puf1: puf1delta (deletion, cell growth assay) PMID:37787768
- ubp7: ubp7delta (deletion, cell growth assay) PMID:37787768
- SPOM_SPAC19B12.07C: SPAC19B12.07cdelta (deletion, cell growth assay) PMID:37787768
- nop52: nop52delta (deletion, cell growth assay) PMID:37787768
- rps1401: rps1401delta (deletion, cell growth assay) PMID:37787768
- rps1002: rps1002delta (deletion, cell growth assay) PMID:37787768
- mmp2: mmp2delta (deletion, cell growth assay) PMID:37787768
- mpa1: mpa1delta (deletion, cell growth assay) PMID:37787768
- tsc2 (Rheb GAP, tuberin Tsc2): tsc2delta (deletion, cell growth assay) PMID:37787768
- rps403: rps403delta (deletion, cell growth assay) PMID:37787768
- tac1: tac1delta (deletion, cell growth assay) PMID:37787768
- rps2202 (40S ribosomal protein uS8): rps2202delta (deletion, cell growth assay) PMID:37787768
- yip3: yip3delta (deletion, cell growth assay) PMID:37787768
- SPOM_SPAC30D11.02C: SPAC30D11.02cdelta (deletion, cell growth assay) PMID:37787768
- tsr401: tsr401delta (deletion, cell growth assay) PMID:37787768
- rud3: rud3delta (deletion, cell growth assay) PMID:37787768
- nmd5: nmd5delta (deletion, cell growth assay) PMID:37787768
- rpl1201: rpl1201delta (deletion, cell growth assay) PMID:37787768
- gos1: gos1delta (deletion, cell growth assay) PMID:37787768
- pgp1 (metallopeptidase Pgp1): pgp1delta (deletion, cell growth assay) PMID:37787768
- pvg2: pvg2delta (deletion, cell growth assay) PMID:37787768
- tpr1: tpr1delta (deletion, cell growth assay) PMID:37787768
- gsf2: gsf2delta (deletion, cell growth assay) PMID:37787768
- SPOM_SPBC215.11C: SPBC215.11cdelta (deletion, cell growth assay) PMID:37787768
- rpl2301: rpl2301delta (deletion, cell growth assay) PMID:37787768
- rps502: rps502delta (deletion, cell growth assay) PMID:37787768
- abh1: abh1delta (deletion, cell growth assay) PMID:37787768
- chp2 (heterochromatin (HP1) family chromodomain protein Chp2): chp2delta (deletion, cell growth assay) PMID:37787768
- cox6: cox6delta (deletion, cell growth assay) PMID:37787768
- pat10: pat10delta (deletion, cell growth assay) PMID:37787768
- SPOM_SPAC15A10.06: nhx1delta (deletion, cell growth assay) PMID:37787768
- ski2 (Ski complex RNA helicase Ski2): ski2delta (deletion, cell growth assay) PMID:37787768
- srp1: srp1delta (deletion, cell growth assay) PMID:37787768
- ppr2 (PPR repeat-containing protein Ppr2): ppr2delta (deletion, cell growth assay) PMID:37787768
- SPOM_SPCC1322.09: SPCC1322.09delta (deletion, cell growth assay) PMID:37787768
- rpl26: rpl26delta (deletion, cell growth assay) PMID:37787768
- SPOM_SPCC18.17C: hsm3delta (deletion, cell growth assay) PMID:37787768
- pfd2: pfd2delta (deletion, cell growth assay) PMID:37787768
- rpl3703: rpl3703delta (deletion, cell growth assay) PMID:37787768
- rpl1702: rpl1702delta (deletion, cell growth assay) PMID:37787768
- tts1: tts1delta (deletion, cell growth assay) PMID:37787768
- spf31: spf31delta (deletion, cell growth assay) PMID:37787768
- mug20: mug20delta (deletion, cell growth assay) PMID:37787768
- pof5: pof5delta (deletion, cell growth assay) PMID:37787768
- thi4: thi4delta (deletion, cell growth assay) PMID:37787768
- red1: red1delta (deletion, cell growth assay) PMID:37787768
- ubi2: ubi2delta (deletion, cell growth assay) PMID:37787768
- atp10: atp10delta (deletion, cell growth assay) PMID:37787768
- grt1: grt1delta (deletion, cell growth assay) PMID:37787768
- psr1: psr1delta (deletion, cell growth assay) PMID:37787768
- hpt1: hpt1delta (deletion, cell growth assay) PMID:37787768
- hsp3105: hsp3105delta (deletion, cell growth assay) PMID:37787768
- utp16 (U3 snoRNP-associated protein Utp16): utp16delta (deletion, cell growth assay) PMID:37787768
- frp1: frp1delta (deletion, cell growth assay) PMID:37787768
- cho2: cho2delta (deletion, cell growth assay) PMID:37787768
- cpn1: cpn1delta (deletion, cell growth assay) PMID:37787768
- rox3: rox3delta (deletion, cell growth assay) PMID:37787768
- alg6: alg6delta (deletion, cell growth assay) PMID:37787768
- rps1701: rps1701delta (deletion, cell growth assay) PMID:37787768
- SPOM_SPBC1685.17: SPBC1685.17delta (deletion, cell growth assay) PMID:37787768
- rpp201: rpp201delta (deletion, cell growth assay) PMID:37787768
- mbx1: mbx1delta (deletion, cell growth assay) PMID:37787768
- rps801: rps801delta (deletion, cell growth assay) PMID:37787768
- SPOM_SPAC3C7.04: SPAC3C7.04delta (deletion, cell growth assay) PMID:37787768
- rpl1002: rpl1002delta (deletion, cell growth assay) PMID:37787768
- fkh2: fkh2delta (deletion, cell growth assay) PMID:37787768
- pet1: pet1delta (deletion, cell growth assay) PMID:37787768
- saf5: saf5delta (deletion, cell growth assay) PMID:37787768
- sec6102: ssh1delta (deletion, cell growth assay) PMID:37787768
- rpl2002: rpl2002delta (deletion, cell growth assay) PMID:37787768
- ain1: ain1delta (deletion, cell growth assay) PMID:37787768
- SPOM_SPBC1604.03C: SPBC1604.03cdelta (deletion, cell growth assay) PMID:37787768
- gcn20: gcn20delta (deletion, cell growth assay) PMID:37787768
- tif512: tif512delta (deletion, cell growth assay) PMID:37787768
- rps402: rps402delta (deletion, cell growth assay) PMID:37787768
- meu31: meu31delta (deletion, cell growth assay) PMID:37787768
- nxt3: nxt3delta (deletion, cell growth assay) PMID:37787768
- pma2: pma2delta (deletion, cell growth assay) PMID:37787768
- dbl2: dbl2delta (deletion, cell growth assay) PMID:37787768
- gpc1: gpc1delta (deletion, cell growth assay) PMID:37787768
- prp17: prp17delta (deletion, cell growth assay) PMID:37787768
- SPOM_SPBC18E5.10: SPBC18E5.10delta (deletion, cell growth assay) PMID:37787768
- emp24 (COPII-coated vesicle-associated protein Emp24): emp24delta (deletion, cell growth assay) PMID:37787768
- cox9: cox9delta (deletion, cell growth assay) PMID:37787768
- SPOM_SPAC1F7.11C: SPAC1F7.11cdelta (deletion, cell growth assay) PMID:37787768
- csn2: csn2delta (deletion, cell growth assay) PMID:37787768
- eft202: eft202delta (deletion, cell growth assay) PMID:37787768
- yak3: yak3delta (deletion, cell growth assay) PMID:37787768
- ubx4: ubx4delta (deletion, cell growth assay) PMID:37787768
- rhp23: rhp23delta (deletion, cell growth assay) PMID:37787768
- dal81: dal81delta (deletion, cell growth assay) PMID:37787768
- prt1: prt1delta (deletion, cell growth assay) PMID:37787768
- ogm4: ogm4delta (deletion, cell growth assay) PMID:37787768
- efc25: efc25delta (deletion, cell growth assay) PMID:37787768
- SPOM_SPAC23H3.04: SPAC23H3.04delta (deletion, cell growth assay) PMID:37787768
- ker1: ker1delta (deletion, cell growth assay) PMID:37787768
- snd1: snd1delta (deletion, cell growth assay) PMID:37787768
- mug15: mug15delta (deletion, cell growth assay) PMID:37787768
- cdb4: cdb4delta (deletion, cell growth assay) PMID:37787768
- pvg5: pvg5delta (deletion, cell growth assay) PMID:37787768
- syt22: syt22delta (deletion, cell growth assay) PMID:37787768
- ilv1: ilv1delta (deletion, cell growth assay) PMID:37787768
- rpl901: rpl901delta (deletion, cell growth assay) PMID:37787768
- pex6: pex6delta (deletion, cell growth assay) PMID:37787768
- rnf170: rnf170delta (deletion, cell growth assay) PMID:37787768
- dsc4: dsc4delta (deletion, cell growth assay) PMID:37787768
- arf6: arf6delta (deletion, cell growth assay) PMID:37787768
- sur2: sur2delta (deletion, cell growth assay) PMID:37787768
- SPOM_SPAC1B1.02C (NAD/NADH kinase): SPAC1B1.02cdelta (deletion, cell growth assay) PMID:37787768
- sbh1: sbh1delta (deletion, cell growth assay) PMID:37787768
- hgh1: hgh1delta (deletion, cell growth assay) PMID:37787768
- pyp2: pyp2delta (deletion, cell growth assay) PMID:37787768
- mpd1: mpd1delta (deletion, cell growth assay) PMID:37787768
- rct1: rct1delta (deletion, cell growth assay) PMID:37787768
- hrp1: hrp1delta (deletion, cell growth assay) PMID:37787768
- sim3: sim3delta (deletion, cell growth assay) PMID:37787768
- SPOM_SPCC162.03: SPCC162.03delta (deletion, cell growth assay) PMID:37787768
- rps1102: rps1102delta (deletion, cell growth assay) PMID:37787768
- rps2401: rps2401delta (deletion, cell growth assay) PMID:37787768
- pfd3: pfd3delta (deletion, cell growth assay) PMID:37787768
- atp15: atp15delta (deletion, cell growth assay) PMID:37787768
- mod5: mod5delta (deletion, cell growth assay) PMID:37787768
- pth2: pth2delta (deletion, cell growth assay) PMID:37787768
- rpl3801: rpl3801delta (deletion, cell growth assay) PMID:37787768
- rps1201: rps1201delta (deletion, cell growth assay) PMID:37787768
- rps1402: rps1402delta (deletion, cell growth assay) PMID:37787768
- gtp1 (GTP-binding protein Gtp1): gtp1delta (deletion, cell growth assay) PMID:37787768
- rps2802: rps2802delta (deletion, cell growth assay) PMID:37787768
- SPOM_SPAC922.06 (3-oxoacyl-): SPAC922.06delta (deletion, cell growth assay) PMID:37787768
- SPOM_SPAC9.08C (steroid reductase): SPAC9.08cdelta (deletion, cell growth assay) PMID:37787768
